Organism: Candidozyma auris
Source: Gene Ontology annotations
Aspect: molecular function
Evidence codes: IEA electronic annotation

Genes annotated directly (1):
- CJI97_000143: enables, IEA

GO term: arginyl-tRNA--protein transferase activity
Catalysis of the reaction: an N-terminal L-alpha-aminoacyl-[protein] + L-arginyl-tRNA(Arg) = H+ + N-terminal L-arginyl-L-amino acid-[protein] + tRNA(Arg).
Identifier: GO:0004057
Synonyms: arginyl-tRNA protein transferase activity
Parent terms: is a aminoacyltransferase activity; is a catalytic activity, acting on a protein; is a catalytic activity, acting on a tRNA
